Organism: Homo sapiens
Source: Harmonizome dataset CTD Gene-Chemical Interactions
Set type: chemical
Association: gene-chemical associations by manual literature curation
Measurement: association by literature curation

Genes (20):
- FASLG (Fas ligand)
- CDK6 (cyclin dependent kinase 6)
- CCND3 (cyclin D3)
- RB1 (RB transcriptional corepressor 1)
- PCNA (proliferating cell nuclear antigen)
- BCL2 (BCL2 apoptosis regulator)
- CYCS (cytochrome c, somatic)
- BAX (BCL2 associated X, apoptosis regulator)
- CASP9 (caspase 9)
- CCND1 (cyclin D1)
- CDKN1B (cyclin dependent kinase inhibitor 1B)
- FAS (Fas cell surface death receptor)
- CDK4 (cyclin dependent kinase 4)
- BIRC2 (baculoviral IAP repeat containing 2)
- CDKN1A (cyclin dependent kinase inhibitor 1A)
- PLCG1 (phospholipase C gamma 1)
- PARP1 (poly(ADP-ribose) polymerase 1)
- BCL2L1 (BCL2 like 1)
- CASP3 (caspase 3)
- BAD (BCL2 associated agonist of cell death)

Gene list: ircinin-1
Link: http://ctdbase.org/detail.go?type=chem&acc=C506002
